Set: Abnormal Food Intake MP:0005449
Species: Mus musculus
Database: Enrichr library MGI Mammalian Phenotype Level 4 2024
Set type: genes associated with a phenotype
Resource: http://www.informatics.jax.org/

Genes (65):
- Htr4 (5 hydroxytryptamine (serotonin) receptor 4)
- Rxfp4 (relaxin family peptide receptor 4)
- Gigyf2 (GRB10 interacting GYF protein 2)
- Nfkb2 (nuclear factor of kappa light polypeptide gene enhancer in B cells 2, p49/p100)
- Clock (clock circadian regulator)
- Glp1r (glucagon-like peptide 1 receptor)
- Dnajc3 (DnaJ heat shock protein family (Hsp40) member C3)
- Cckar (cholecystokinin A receptor)
- Sh3kbp1 (SH3-domain kinase binding protein 1)
- Crhr1 (corticotropin releasing hormone receptor 1)
- Acss1 (acyl-CoA synthetase short-chain family member 1)
- Lepr (leptin receptor)
- Cibar1 (CBY1 interacting BAR domain containing 1)
- Nox3 (NADPH oxidase 3)
- Cartpt (CART prepropeptide)
- Skor2 (SKI family transcriptional corepressor 2)
- Dmbx1 (diencephalon/mesencephalon homeobox 1)
- Dbh (dopamine beta hydroxylase)
- Ucp2 (uncoupling protein 2 (mitochondrial, proton carrier))
- Kcnj11 (potassium inwardly rectifying channel, subfamily J, member 11)
- Ptpn1 (protein tyrosine phosphatase, non-receptor type 1)
- Asl (argininosuccinate lyase)
- a (nonagouti)
- Wasf1 (WASP family, member 1)
- Crh (corticotropin releasing hormone)
- Brs3 (bombesin-like receptor 3)
- Mc4r (melanocortin 4 receptor)
- E2f4 (E2F transcription factor 4)
- Psap (prosaposin)
- Gba1 (glucosylceramidase beta 1)
- Tnf (tumor necrosis factor)
- Sdc3 (syndecan 3)
- Mc3r (melanocortin 3 receptor)
- Crhbp (corticotropin releasing hormone binding protein)
- Slc17a7 (solute carrier family 17 (sodium-dependent inorganic phosphate cotransporter), member 7)
- Cbl (Cbl proto-oncogene)
- Scp2 (sterol carrier protein 2, liver)
- Bsx (brain specific homeobox)
- Prkar2b (protein kinase, cAMP dependent regulatory, type II beta)
- Atp1b2 (ATPase, Na+/K+ transporting, beta 2 polypeptide)
- Ccdc80 (coiled-coil domain containing 80)
- Cnr1 (cannabinoid receptor 1)
- Ghr (growth hormone receptor)
- Scube3 (signal peptide, CUB domain, EGF-like 3)
- Agrp (agouti related neuropeptide)
- Il6 (interleukin 6)
- Grin1 (glutamate receptor, ionotropic, NMDA1 (zeta 1))
- Pitx3 (paired-like homeodomain transcription factor 3)
- Npy6r (neuropeptide Y receptor Y6)
- Crhr2 (corticotropin releasing hormone receptor 2)
- Fgf21 (fibroblast growth factor 21)
- Ghrl (ghrelin)
- Lep (leptin)
- Cd36 (CD36 molecule)
- Per2 (period circadian clock 2)
- Itga11 (integrin alpha 11)
- Npy2r (neuropeptide Y receptor Y2)
- Ghsr (growth hormone secretagogue receptor)
- Grpr (gastrin releasing peptide receptor)
- Me1 (malic enzyme 1, NADP(+)-dependent, cytosolic)
- Ntf3 (neurotrophin 3)
- Zfp423 (zinc finger protein 423)
- Drd3 (dopamine receptor D3)
- Cfl2 (cofilin 2, muscle)
- Per1 (period circadian clock 1)
